hsa-miR-1976
Homo sapiens, Harmonizome dataset TargetScan Predicted Nonconserved microRNA Targets

microRNA 1976. microRNAs (miRNAs) are short (20-24 nt) non-coding RNAs that are involved in post-transcriptional regulation of gene expression in multicellular organisms by affecting both the stability and translation of mRNAs. miRNAs are transcribed by RNA polymerase II as part of capped and polyadenylated primary transcripts (pri-miRNAs) that can be either protein-coding or non-coding. The primary transcript is cleaved by the Drosha ribonuclease III enzyme to produce an approximately 70-nt stem-loop precursor miRNA (pre-miRNA), which is further cleaved by the cytoplasmic Dicer ribonuclease to generate the mature miRNA and antisense miRNA star (miRNA*) products. The mature miRNA is incorporated into a RNA-induced silencing complex (RISC), which recognizes target mRNAs through imperfect base pairing with the miRNA and most commonly results in translational inhibition or destabilization of the target mRNA. The RefSeq represents the predicted microRNA stem-loop. [provided by RefSeq, Sep 2009] (NCBI Entrez Gene Database, 100302190)

Link: http://www.targetscan.org/cgi-bin/targetscan/vert_70/targetscan.cgi?mirg=hsa-miR-1976
Set type: microRNA
Association: target gene-microRNA associations predicted using nonconserved miRNA seed sequences
Measurement: association by computational motif search

Genes (843):
TSTD3P, SYNPO2, SMIM14, FAM193A, RAB37, CAPN13, LINC01205, TAF1A, RASSF3, KCNH5, PLAC8, OR51B5, ACP1, CREM, PSG5, PSG2, HIBADH, BAAT, MYO7B, C1QTNF2, MRPL23, PBX1, KIF6, TMEM98, NFX1,
TESPA1, SIT1, FOSL2, NSUN5, CBR1, PPP4R4, LRRC49, TLDC2, MUC15, PMPCB, PSG11, DAD1, CD300E, BDH2, F2RL2, ZMYND8, TCN1, CD300LF, HNRNPA1L2, PPIL1, OXR1, TULP4, BEX2, GCNA, KCNJ13,
HSP90AA1, CFAP44, ZNF175, RAB42, AWAT1, PTPN2, PDE7A, ATP6V0E2, AVEN, AP5B1, NUDCD3, DUOX2, HERC6, MAP3K9, LINC02915, CIMAP2, PRDM15, FHOD1, PYCR3, PRELID2, SYT15, SLC22A9, TRIM52, PODNL1, CCDC40,
PMPCA, COX6A1, VAX1, ERCC2, GMEB1, C2orf68, DNPEP, CAVIN4, AP2B1, ZNF536, CIPC, MKRN2OS, MTG2, ALDH18A1, ZNF714, FUT6, SPPL3, USP47, LINC02908, DIS3L, LAX1, SANBR, TNFAIP3, FAM149B1, TVP23C,
TAF4B, STXBP1, SKIDA1, PRRG4, SWAP70, REEP5, SESN2, KLHL8, PDS5A, TSLP, TRUB2, CCDC30, S100PBP, ADGRF1, CAPN12, IFT38, NCOR1, DNAAF10, SUGP2, TASL, ZNF138, MPPED2, GIPC3, KIAA1614, SLC50A1,
TRIP13, CST2, KRABD2, IL23R, ZNF865, MRPL30, SAA2, NR2E3, SUV39H2, TTF1, MARVELD3, LNPK, CNTNAP2, PHLDB1, ATP5PB, NME6, PIWIL2, ZNF716, FERMT1, SFTPB, DAP3, PATE1, QPRT, FCAR, DMAC2L,
TMEM144, CHRNA1, B3GNT6, CRK, CAMK1D, DNAJC22, SEMA3B, SSTR2, RMND1, ASB11, ZNF578, LILRB1, ZNF791, NYAP2, CTDSPL2, TMEM156, PRSS45P, MRPL27, CDYL, TMEM38A, CMKLR2, IL18, PRDM6, CHRM5, DSC1,
CD40, PLA2G2D, MBOAT2, RIPOR2, FBXO48, GRIPAP1, METTL2A, DFFA, TAF1L, F3, CRNKL1, CD82, CSF2RA, PARS2, TOP3A, SLC66A1, WFIKKN2, SCN3B, ACD, PLEKHA5, ZNF816-ZNF321P, NEK6, SLAMF6, RSAD1, A2ML1,
KCNH6, PRR11, CBLN3, GTF2H2C, CASP6, HAUS3, LIAS, ZNF551, USP54, INIP, METTL2B, SMIM11, ZNF276, CYC1, RASSF6, VPS53, SLC5A6, CDH23, TREM1, LAMC2, QPCTL, XRCC2, OPN1MW, CLDN19, ERVV-1,
NXPH3, AZIN1, ISG20L2, NFAM1, SSTR5, HSCB, SNAPC1, MMP25, ANKRD45, DDX51, TMC5, IL36G, MIGA1, NLRP12, GLB1L, ICAM4, PHAF1, ZNF768, ITIH5, CAMK1G, KCTD20, ESM1, MINDY2, LILRB3, ZNF665,
PRKN, LARS1, RPAP1, TRMT10B, PIK3CG, AFDN, DMC1, ZNF669, PCLAF, OTUD6A, FUCA1, NABP2, MAGEB10, KRT74, FBLIM1, SLC44A4, SPTSSA, DDOST, RPL22L1, SLC28A2, ZDHHC17, DISP2, ZBED8L, STAG3L1, RBBP5,
DHODH, THEM5, FAM161B, EIF3I, ZNF91, QRSL1, PNPLA3, RINL, FLVCR2, RIMS2, ZNF620, POMGNT1, TCIRG1, FKBP5, MAP1B, L2HGDH, MCAM, OGDH, EMX1, TNN, ABHD15, ABHD11, SLC14A2, CWF19L1, ST3GAL2,
TIPRL, ZNF549, C15orf40, MOG, TRAPPC9, KRT13, SEMA3E, QSOX1, RPAP2, FAS, ANTXR2, ZNF429, SHROOM4, EXOC3-AS1, ZNF773, MANEAL, PNMA8A, KLF1, MYBL1, COA7, ZNF347, RIOK2, FXYD3, RNF10, ZNF491,
IDH1, STC2, C3orf62, HSDL1, CD177, FAHD1, TADA3, RHBDL2, MAPK4, TMEM151A, MTRNR2L5, FGFR2, USP49, XXYLT1, NAA40, GNB1L, P3H4, BMPER, TONSL, KAZALD1, NCAPD2, SIGLEC10, SLC6A6, DHX33, MASP1,
SMYD4, SIRPB2, TNS2, ARIH2OS, RFX4, MRPL52, TUBD1, TNFRSF10D, FAIM2, NHERF4, AS3MT, HIRA, JMJD6, OPTN, IDO1, NBPF4, C9orf78, MON1B, CACFD1, SUN1, EGLN1, DCAF11, CASP7, CUBN, ZNF14,
TTLL3, ARL11, TRIM38, CYP4F11, PDCD4, CATSPER2, BCLAF3, PLEKHG2, SHROOM1, PDCD7, SPATS2, UPK1B, TCTA, AARD, SUDS3, C1QL3, TRIM7, SAMD8, COX18, COL22A1, LIMD1, CTXN2, ARPC4-TTLL3, FKTN, ADAT1,
TRARG1, CYP3A4, CENPBD1P, ANKRD16, MTRNR2L4, KCTD15, LDLRAD3, TSPAN14, SHISAL1, CD200, CC2D1B, NUGGC, MMP11, GALM, CDAN1, AGMO, RSL1D1, CRAT, GP2, PNPT1, STAR, SLC35E3, NLRP8, SWSAP1, FLCN,
ZIM3, MSH3, RPP25, FAM153B, ANK1, C1QTNF6, CEACAM5, EID2B, DEFB132, VAV2, UBXN2A, CD4, PARP14, RSU1, CSGALNACT1, IFNAR1, LRG1, CSNK1D, ZNF44, LYZ, COMMD2, HAS3, SLC25A46, ZNF557, DNASE2,
FGD4, GATAD1, GOLGA6L6, STEEP1, RFC2, PHF20, DAPP1, SEPTIN14, EHD3, AKT2, TNS4, PYGO2, CD68, TMEM80, AP1S3, ZNF430, OLAH, LAIR1, GOLGA6L1, DCLRE1C, LSG1, NMT2, ASIC4, TBX21, CCDC13,
TMEM17, AP3M1, SPIRE2, ABCG8, PADI3, ALPK1, GPATCH2L, NEK8, AQP9, KCNG3, PCDH11X, THEM4, ZNF69, SLFN13, REXO1L1P, CYP2B6, SLC31A1, HLX, IL2RA, TPCN2, MRTO4, NMNAT1, NUP43, CHST14, ARL1,
KIAA1191, ZNF329, SYT11, CES2, ENTPD4, TIPE3, GINS4, NUDT1, ZSWIM1, COX20, CDK20, KCTD3, PPFIBP1, TTC28, MCM4, PCDHB9, TLCD4, RFWD3, GGA1, CMTM3, TMEM41A, ATG9B, ITPK1, CDT1, ATP5MF-PTCD1,
INTS7, ZNF233, PTGIS, CENPL, MAB21L4, ABCB5, PTCD1, RXRA, PCDH19, MAPK9, ATM, PCMTD1, FBXO9, PCDH11Y, RHOBTB2, MPPE1, GNL3L, POFUT1, IL1R1, RIPK4, IFIT3, PLCXD1, ZFHX3, SENP1, YPEL1,
HDGFL2, HSPA5, MIGA2, ZNF667, YIPF5, FFAR2, RSPO4, CXorf38, GPR82, SOCS7, BTN3A2, TMEM235, HPSE, ARMC10, NUAK1, RNF39, RHBDD3, PREPL, BMERB1, TMEM87A, CHRNB1, CEP19, CDCP1, MMP16, KAAG1,
TMIGD2, SCNN1A, B3GALT6, MIEN1, CLSTN1, CRHR2, SLC35H1, ZNF341, ZNF766, TRAPPC13, ZNF160, ESYT2, RAB2B, IL10RB, ZFP41, UFSP2, SLC28A1, ARK2C, PHAX, NKAIN1, LRRC57, CCDC68, CCDC142, GCM2, TMEM198,
GRID2IP, CACNA1D, POC1A, CACNA2D2, NWD1, PPM1L, CTNNA1, PPM1D, TSSK4, FLG2, GRB10, STEAP3, MTMR4, RAD1, DAZAP2, SCN11A, TAF1, HSPE1-MOB4, DBT, RGS12, MTRFR, PUS7, ESF1, TRIM25, SEC22A,
FNTA, PRXL2A, HIP1, NFATC2IP, IAPP, FADS1, GGT6, FCF1, FAM227A, R3HDM1, MANSC1, ASAP3, DPYSL5, SPACA7, NOM1, NBPF14, KIF5C, WWP2, MESD, ZMYM5, ARSD, APOBEC3A, PDHA1, TBC1D32, MOB4,
C8orf33, H6PD, DENND5A, CLMP, FGL2, FKBP9, CCL5, TPMT, SGO1, SEC14L4, C8orf88, GNAL, SYNGR3, LYRM2, PHF8, GOLGA2, TLR10, DIPK1B, LRRN4CL, ZFP14, BCL11A, NUTM2D, ZNF26, UBXN6, MRAP,
VHL, CAMKK1, CCDC170, FUT4, CEP70, ABCB11, NHLRC3, TTC22, TMEM50B, MARK4, SOFU1, RANGRF, EMB, L1TD1, FANCC, MYO6, KAT6B, KPNA6, MRPL11, RGS3, MRI1, RIPPLY3, NUP62, SMU1, MTSS1,
CENPN, MECP2, IFT57, ICAM1, GPR155, BIK, RUNDC1, WDR36, PSD4, OGFOD1, PLAAT2, TENM2, CENPU, ZNF492, H1-0, NDUFB4, LRRC2, SLC26A4, TRIM11, ACAN, SLC39A8, WSB1, FGFR1, HLF, ULBP1,
NECAB1, FAM221B, TIFAB, IL17RA, ARHGAP39, IL17RD, SNAP29, HSPA13, PLXNA4, GCLM, MAPKBP1, PALM, MDFIC, NKTR, MYO15A, ADAM9, SLC39A9, FFAR3, PEX26, MRPS10, CTSB, CLN6, TMEM130, ACSL4, WDR82,
ISY1, SRARP, KIAA1549L, PPFIA1, ACACA, GALNT6, ARRB1, NUTM2G, CCDC140, DDX5, TRPM7, PTAFR, SEC61A2, APLF, TMEM86A, FUT1, LENG9, GAB2, MYO3B, SEMA6B, PLAU, RECQL5, AARS2, ZNF483, EPCIP,
ZNF43, FNDC9, TIMELESS, ACVR1C, RAB27A, BNC2, PACS1, HERPUD2, STRA6, PKD1L2, LZTS1, GPR146, XDH, DENND4C, RBM3, ZNF526, NIP7, CYTH2, UNC5C, ADCYAP1R1, TFAM, NKPD1, C3orf70, CNOT7, HELZ2,
RHOV, POLD3, CSNK1G3, GLTP, FBRS, C20orf173, MMP19, F2R, XIAP, NOS1, POLR2E, NRBP2, HLA-E, CIAO1, CBLN1, APOBEC4, ARHGEF39, EXOSC2, LIPG, CYP27C1, LEMD2, LRSAM1, HADH, PDAP1, ULK2,
HTR3B, FASTKD2, HMGCLL1, BRCA1, NOAZFP, TMC7, FBXO27, KLHL3, BCDIN3D, MCTS1, TROAP, NWD2, YME1L1, ALDH3B1, METTL1, CORO2A, LUZP1, RFTN2
